ML144 Analog
Homo sapiens, Probes & Drugs

Targets (9):
- ALOX15 (arachidonate 15-lipoxygenase): biochemical pActivity 4.5
- AMPC: biochemical pActivity 4.25
- GPR35 (G protein-coupled receptor 35): biochemical pActivity 6.12
- HPGD (15-hydroxyprostaglandin dehydrogenase): biochemical pActivity 4.4
- HSD17B10 (hydroxysteroid 17-beta dehydrogenase 10): biochemical pActivity 4.5
- HTT (huntingtin): biochemical pActivity 4.45
- KDM4E (lysine demethylase 4E): biochemical pActivity 4.45
- LMNA (lamin A/C): biochemical pActivity 5.0
- TSHR (thyroid stimulating hormone receptor): biochemical pActivity 6.4
